# SRF (serum response factor)

Organism: Homo sapiens
Source: ChEA3 tissue library, upper GI
Content: genes co-expressed with the factor in samples of this tissue

Co-expressed genes (300):
FLNA, PYGB, TMEM252, TLN1, EHBP1L1, KIF1C, ACTN1, CACNA1H, TNS1, HSPB8, SYNPO2, DAAM2, JPH2, MYH11, MAOA, MYZAP, ITGA7, CSRP1, FLNC, SORBS1, PALLD, NIBAN1, CNN1, SFRP5, CNTNAP3P2,
PRUNE2, MYO1C, CAVIN1, LAMB2, PLIN4, COL8A2, PLEKHF1, PTGS1, AC013264.1, FKBP8, PGM5, NACC2, GSN, SOD3, RP11-47G11.2, AHNAK, ANTXR2, SVIL, CHRDL1, SMTN, LPP, RP11-114M1.3, AOC3, NTN1, SUN2,
HLF, TAGLN, HCRTR1, CCDC69, RP11-41L14.1, ESYT2, LTBP1, CTD-2010I16.1, TACC1, ZBTB47, SKI, GPX3, MBNL1, ALDH1B1, TPM2, PKD1, HSPG2, CBX7, HMCN1, MYOC, KLHL38, ARHGEF17, RP11-545A16.3, FBXW5, NCS1,
PRELP, RP11-730A19.9, SYDE2, GABRA5, MAP4, COL4A6, RP11-958N24.1, NFE2L1, FKBP5, CH17-296N19.1, KCNMA1, ITGA5, DOCK11, SAMHD1, IRAG1, TENT5B, ATP5PBP5, ADCY5, PPP1R12B, GXYLT1P3, ZNF106, KANK2, TEKTIP1, MFN2, AHNAK2,
ATP8A2P2, RP11-514P8.6, NRP2, ACTN4, INPP5A, CCDC71, FYCO1, SLC38A1, HAPLN2, ABCC1, TMEM47, ERRFI1, CRIM1, CRLF1, VCL, CORO1C, IGLV5-52, TEAD1, ASB2, CENPB, TSSK5P, AQP1, TNXB, KCNQ4, ATP10A,
TUBB6, ITPK1, AMOTL2, SPEG, SSR4P1, PIP5K1C, SACK1D, LONRF1, ARHGAP23, C7, RAPGEF1, CCN5, NT5DC3, LAMC1, IGFBP6, GPR150, RASL12, COL12A1, COL4A2, HMGN4, ATP2B4, RP11-266L9.6, EEF2, MICAL2, CSDE1,
KLHL21, MTCL2, KLF9, HSPB7, CLIC4, STON1, SMG5, DUSP3, TMTC1, RASD2, DMPK, NKD1, STK40, RPL7L1P9, SH3D19, PEA15, EOGT, PTPN11, DVL1, PPAN-P2RY11, HIPK3, CPXM2, OGDH, SLC20A2, EPHA7,
ATL3, RP11-438L7.3, LCN6, CST5, WWTR1, MMP28, FNBP1, MEIS3P2, ANO6, ADARB1, NET1, MSRB3, SH3BP5L, FAM53A, DES, GUCD1, TP53TG5, CLIP4, OXCT2P1, MYLK, LRP1, CASQ2, ITPR1, ZHX3, PLEC,
SNX33, SPA17P1, PPP1R12C, RP11-46A10.6, A4GALT, TIMP3, AMOTL1, EVC, DLST, TMEM129, FP325317.1, ITGA1, CNOT12, MCAM, ITGB1, FBXO32, RP4-730K3.3, GAS6, COL18A1, AGL, TTLL11, ZC3H7B, LZTS2, VWF, APP,
SEPTIN9, PITPNM3, ASB5, PTPRS, AQP7P4, WDR1, GPSM2, MCL1, MTSS2, BRD1, DYNC1H1, ZYX, DSTN, MAFK, PIEZO1, HSFX1, ADH1B, KRT19P2, DDX11L1, PLN, PCDHGA4, AC004945.1, AC004076.9, GJA1, ILRUN,
AP2B1, TESK1, C4A, SORT1, HSPB3, DCTN1, GLUL, ARRDC4, SEBOX, SHMT1P1, MTOR, MAMDC2, PPP1CB, UBP1, SPOCK1, RP5-979D14.1, AMBRA1, RP11-598D12.4, SBF1, RP11-578F21.10, TGFBR2, AC013461.1, CTIF, PIK3R1, DAB2IP,
PLXNA1, EIF4G1, LRP10, NUDT4B, NUDT4P2, PBXIP1, RP11-541E12.1, RP11-379F4.1, MAOB, RUSC2, ARHGEF11, SORBS2, NDST1, ARFGEF2, KBTBD4, MXRA7, ATP2A2, HCFC1, UBE3C, UBR4, TINAGL1, PFKP, ITGB3, SENP3, NFASC
